GO term: regulation of cardiac conduction
Species: Macaca mulatta
Database: Gene Ontology annotations
Description: Any process that modulates the frequency, rate or extent of cardiac conduction.
Identifier: GO:1903779
Parent terms: is a regulation of heart contraction
Regulates: regulates cardiac conduction
Child terms with annotated genes: regulation of atrial cardiac muscle cell action potential (3); negative regulation of cardiac conduction (1)
Aspect: biological process
Evidence codes: IBA biological aspect of ancestor; IEA electronic annotation

Genes annotated directly (1):
- TMEM65 (transmembrane protein 65): involved in, IBA; IEA

Genes annotated directly: involved in, IEA (13):
- ACE2 (angiotensin converting enzyme 2)
- AGT (angiotensinogen)
- ATP2A1 (ATPase sarcoplasmic/endoplasmic reticulum Ca2+ transporting 1)
- ATP2A2 (ATPase sarcoplasmic/endoplasmic reticulum Ca2+ transporting 2)
- ATP2A3 (ATPase sarcoplasmic/endoplasmic reticulum Ca2+ transporting 3)
- ATP2B1 (ATPase plasma membrane Ca2+ transporting 1)
- ATP2B2 (ATPase plasma membrane Ca2+ transporting 2)
- ATP2B3 (ATPase plasma membrane Ca2+ transporting 3)
- ATP2B4 (ATPase plasma membrane Ca2+ transporting 4)
- DSG2 (desmoglein 2)
- EHD3 (EH domain containing 3)
- FPGT (fucose-1-phosphate guanylyltransferase)
- TNNI3K (TNNI3 interacting kinase)

Further genes annotated to more specific terms (4):
- ANK2 (ankyrin 2)
- GJA5 (gap junction protein alpha 5)
- GJD3 (gap junction protein delta 3)
- RYR2 (ryanodine receptor 2)
